protein C-terminal S-isoprenylcysteine carboxyl O-methyltransferase activity
Mus musculus, Gene Ontology annotations

Catalysis of the reaction: S-adenosyl-L-methionine + protein C-terminal S-farnesyl-L-cysteine = S-adenosyl-L-homocysteine + protein C-terminal S-farnesyl-L-cysteine methyl ester.

Identifier: GO:0004671
Synonyms: protein-S-isoprenylcysteine O-methyltransferase activity
Parent terms: is a protein C-terminal carboxyl O-methyltransferase activity; is a S-adenosylmethionine-dependent methyltransferase activity
Aspect: molecular function
Evidence codes: IBA biological aspect of ancestor; IEA electronic annotation; IMP mutant phenotype; ISO sequence orthology; ISS sequence or structural similarity

Genes annotated directly (1):
- Icmt (isoprenylcysteine carboxyl methyltransferase): enables, IMP (occurs in epiblast cell) PMID:10747846; IMP (part of CAAX-box protein maturation) PMID:10747846; IMP (occurs in fibroblast; has input Rab3d) PMID:11121396; IEA; 3 more
